Transcription factor: MITF (melanocyte inducing transcription factor)
Species: Homo sapiens
Database: ChEA3 tissue library, other lower GI
Content: genes co-expressed with the factor in samples of this tissue

Co-expressed genes (300):
HNMT AIMP1 SLC15A4 ID4 LEPR GRAMD1C C2CD4A LEPROT TBCK EIF4E3 SLC7A2 IDO1 TGFB2 DYNLT3 MAP3K5 ATP6V1A CATSPERB GALNT13 TMEM165 CD55 DNAJB9 SLC35B4 RAB11A SESTD1 PIK3R1
AGPAT5 IL6ST SLC44A1 ELK4 HAL SINHCAF LRATD2 C1GALT1P2 CLDN10 MET NLGN4X RNF180 SYTL5 C10orf88 POLR3G ZEB1 SYT14 TRPM8 IL15 NAA50 IL1R1 CDYL2 ZBTB10 TC2N KLF8
USP9YP21 BLOC1S5 RBBP8 RP11-963H1.1 MTF1 FASLG CP RIMKLB CALCRL DEFB124 ZDHHC13 PAIP2B CLEC4E DDX52 SLC33A1 KLRC1 SHC4 BICD1 USP47 CRISP2 EOMES RORB ZFAND6 AASS DLGAP1
RUFY3 PHYHIPL COX7A2P1 DEGS1 SLC1A1 ERN1 FOXO1 C12orf75 AVIL GRIA1 GPR27 GADD45A RRM2P3 GNAI1 DEPTOR SEC62 IFI16 RANBP3L MGST1 RP11-1099M24.8 TMEM150C TAF1B MBD4 ZNF433 KCNK1
CTNNAL1 FCF1P8 TRPC6 INPP4B JAZF1 C5orf24 ALG2 CH507-9B2.9 CSPG4P12 PCDHB4 ECM2 PPM1K KLRF2 TRAK2 XBP1P1 AVPR1A OTUB2 SAMD3 ARB2BP IKZF5 ZC2HC1A GRIA3 RETREG1 WT1 SPMIP3
POLR1F NAALAD2 UBE2W ARL14EP ZC3HAV1 CARD6 ANGPTL5 PRTG SLC37A3 KIF3A TMEM252 RP4-800G7.3 MOB1B ARID5B SNTB2 HOMER1 CAPZA2 KLHL3 NLN PNPLA8 RORA TRAM1 DTWD1 PTPRR PLCL1
SAR1A OR1H1P MFF SCCPDH RP11-474D14.2 TLCD5 PCDHB15 RP11-1267H10.2 TMEM267 GABRP MBOAT4 KLRC3 MAPK6 C11orf58 ADRA2A RAB21 PLCXD3 CTC-493P15.2 PLA2G7 FAM151B CCDC117 TAS2R1 SLC18A2 OR1J4 RPL23AP92
LHFPL3 SEC63 NEMF UBN2 PHF11 TXNDC9 RP11-730B22.1 HSDL1 KCNG3 IFT81 UQCRFS1P3 ACSS3 SRD5A3 PRPS2 IER3IP1 HIF1A CATSPERE VEZT SIX4 CCNYL2 RP11-537E18.1 ACSL4 TDRD6 CLEC2B ZPLD1
REEP5 FICD APPBP2 KLRC4 TRA2A THSD7A C6orf62 TM2D3 ZNF555 NCAPGP2 NANOGP7 MINDY2 CTD-2331H12.5 UEVLD BNIP3P11 JRKL CMTM6 WDR35 GOLGA6L5P VNN3P LYPLAL1 LIPI GLIPR1 ITM2B NAPG
ATL3 VCAN VN1R83P MSANTD2 RP11-463D19.2 KANSL1L SOCS2 GRAMD2B CRISP3 PSMA3 CLEC12A TAF13 SOAT1 ARFGAP3 RP5-1049G16.4 AC008746.5 RSPRY1 TAF7L SSR1 HNRNPA3P9 DERL2 MTCYBP14 TMEM196 TMEM167B RAD54L2
KLRC2 ADGRL4 KRCC1 KRABD4 BTBD3 GZMA RP11-192M23.1 CDC37L1 MANSC4 RAB28 RP5-1052I5.2 PRRG1 CHORDC1 PCDHB12 GTF2E1 BBS7 BEND6 FNBP4 TIMM17A CTD-2024I7.1 DNER PTGES3P1 CALM2P2 RP11-365F18.6 BTF3L4
DZIP1 SPTSSA MTMR7 KIFBP CDC42 RNF146 MICU3 FCF1 TRMT13 ADGRF1 ATP6V1G1P7 ARHGAP20 GCSAML RYBP TRIM27 PALMD PP2D1 STK3 CAPRIN1 CHODL RAB6C-AS1 DCTN6 MFAP3L PTGER2 UBE2D1
